Organism: Homo sapiens
Source: Harmonizome dataset WikiPathways Pathways 2014
Set type: pathway

Genes (21):
CERS2, SPTLC2, SERINC1, SPTLC3, SPHK2, CERK, CERS6, SPTLC1, PLPP1, SGMS2, SGPP2, ASAH2, SPHK1, CERS3, CERS5, KDSR, GAL3ST1, CERS4, ASAH1, B4GALT6, SGMS1

Gene list: Sphingolipid Metabolism(Homo sapiens)
Link: http://www.wikipathways.org/instance/WP1422_r79871
